Negative Regulation of Protein Ubiquitination (GO:0031397)
Homo sapiens, Enrichr library GO Biological Process 2026

Set type: genes annotated to a Gene Ontology biological process
Resource: http://www.geneontology.org/

Genes (54):
- ABL1 (ABL proto-oncogene 1, non-receptor tyrosine kinase)
- ADGRB1 (adhesion G protein-coupled receptor B1)
- AKT1 (AKT serine/threonine kinase 1)
- BAG2 (BAG cochaperone 2)
- BAG5 (BAG cochaperone 5)
- BEX1 (brain expressed X-linked 1)
- BEX2 (brain expressed X-linked 2)
- BEX3 (brain expressed X-linked 3)
- BEX4 (brain expressed X-linked 4)
- CAMLG (calcium modulating ligand)
- CAV1 (caveolin 1)
- CDK1 (cyclin dependent kinase 1)
- CEP78 (centrosomal protein 78)
- CHP1 (calcineurin like EF-hand protein 1)
- CRY1 (cryptochrome circadian regulator 1)
- DNAJA1 (DnaJ heat shock protein family (Hsp40) member A1)
- DTX3L (deltex E3 ubiquitin ligase 3L)
- FBXO5 (F-box protein 5)
- GNL3L (G protein nucleolar 3 like)
- GTPBP4 (GTP binding protein 4)
- HDAC8 (histone deacetylase 8)
- HSPA1A (heat shock protein family A (Hsp70) member 1A)
- HSPA1B (heat shock protein family A (Hsp70) member 1B)
- ISG15 (ISG15 ubiquitin like modifier)
- IVNS1ABP (influenza virus NS1A binding protein)
- KLHL40 (kelch like family member 40)
- MARCHF7 (membrane associated ring-CH-type finger 7)
- MINAR1 (membrane integral NOTCH2 associated receptor 1)
- N4BP1 (NEDD4 binding protein 1)
- NXN (nucleoredoxin)
- OGT (O-linked N-acetylglucosamine (GlcNAc) transferase)
- PARK7 (Parkinsonism associated deglycase)
- PER2 (period circadian regulator 2)
- PINX1 (PIN2 (TERF1) interacting telomerase inhibitor 1)
- PRKCG (protein kinase C gamma)
- PRMT3 (protein arginine methyltransferase 3)
- RPS3 (ribosomal protein S3)
- SENP2 (SUMO specific peptidase 2)
- SH3RF2 (SH3 domain containing ring finger 2)
- SIRT7 (sirtuin 7)
- SPOPL (speckle type BTB/POZ protein like)
- SPRY2 (sprouty RTK signaling antagonist 2)
- SQSTM1 (sequestosome 1)
- STK33 (serine/threonine kinase 33)
- SVBP (small vasohibin binding protein)
- TAF1 (TATA-box binding protein associated factor 1)
- TNFAIP3 (TNF alpha induced protein 3)
- TTC36 (tetratricopeptide repeat domain 36)
- U2AF2 (U2 small nuclear RNA auxiliary factor 2)
- UBXN1 (UBX domain protein 1)
- UFL1 (UFM1 specific ligase 1)
- USP4 (ubiquitin specific peptidase 4)
- VPS28 (VPS28 subunit of ESCRT-I)
- WNK1 (WNK lysine deficient protein kinase 1)
